Set: TRAF2
Species: Homo sapiens
Database: Enrichr library BioPlex 2017
Set type: proteins that physically interact with the named protein or belong to its complex
Resource: http://bioplex.hms.harvard.edu/

Genes (28):
RAB3IP, GSK3B, LYG2, LTBR, TRAF6, ADAMTS4, LRRN2, RABGEF1, GPR107, FBXO28, DNAJB2, EDA2R, DIABLO, TMEM9B, TAFA3, TRAF1, TMEM102, FBXO7, ISCA1, BIRC2, NTAQ1, WNT3A, TNFRSF8, CD27, TANK,
FBXW7, TBK1, ZFAND6
